Organism: Homo sapiens
Source: ChEA3 tissue library, lung
Content: genes co-expressed with the factor in samples of this tissue

Co-expressed genes (300):
SYTL3 SIAH2 GATA3 CD7 TREX1 FBXL15 RP11-61L23.2 ZNF821 PNRC1 BTG1 TRBJ2-2 CHST7 ORAI1 PITPNC1 IL2RG CYTIP STK17A DEDD2 DUSP10 DDIT4 SNAI3 DUSP2 RNASEK ANKRD37 CLEC2B
RP11-651P23.4 ADA ID2 KLRB1 KLRC3 TRBJ2-1 RELB PPP3CC PLEKHF1 ADORA2A NSMCE3 RP11-277P12.6 PRR7 SNAPC2 RP11-572P18.1 PIM1 IGFLR1 LYSMD2 RNF113A XCL2 UQCRFS1P1 BLOC1S4 FBXL14 RP11-23J18.1 CDC42SE2
CDK2AP2 ALDOC PDXP XCL1 LSM10 RASSF5 TRGV7 KIR3DL2 RHOH TBX21 SH2D2A SLC7A5P2 SMAP2 EIF4EP2 TRDC GPKOW TPI1 AC125232.1 DTNBP1 ADAM8 FTH1 RAB9A TRBJ2-4 CD247 TRGV9
CREM TRBJ2-7 MTFP1 B4GALT3 PIM3 SGF29 HMCES TRAF2 CST7 ALKBH5 SLC25A38 ISG20 TBCC RUNX3 PRKCH TNFRSF1B SLC61A1 MRPL10 S1PR5 PIM2 TRBJ2-3 GFI1 SAP30 DNAJB9 NCR3
CLPP MAP2K3 THAP8 P2RY10 BATF TECR NFKB1 RSBN1 MIF IL21R RHBDD2 CHIC2 ARL4C ZNF394 IL12RB2 MATK KIR2DL4 FYN MAF1 AIP GS1-124K5.12 PDE4A SLC2A3 PLCL2 RASSF1
CCSER2 PAXX PTGER4 CCDC12 HILPDA CNBP LDHA SUPV3L1 TERF2IP GNA15 PDCL3 CD96 LY9 EOMES IL2RB TRGC1 RP11-183G22.1 TNFRSF18 CDC26 RAB39B LPXN RAB33A MED30 SPCS2P4 CMC1
TAP1 ZNF410 KIR2DL3 RNF126 EIF3FP3 TRAJ32 ZC3HAV1 ARF6 CD300A TBC1D10A RIN3 NHERF1 PDRG1 RP11-478C6.2 PHF1 PCIF1 ATG4D PQBP1 ZNF574 LYAR N4BP3 ZBTB2 TNIP2 GNLY GNA13
DEF6 SLC15A4 GPBP1 PRF1 FNBP1 RCE1 MRPS6 S1PR4 SKAP1 ABHD17B TNFRSF4 ZNF524 RAB8B P2RX5 BORCS5 TRBC1 SS18L2 DNAAF2 NOD2 NFKBIE CTD-2287O16.1 PPP2CA SELENOK BMAL1 RASGRP1
MAT2B EDARADD NXT1 HLA-A TRBJ1-3 RAC2 LITAF TSEN54 IL27RA RNF34 GNG2 DND1P1 FRAT2 POLR1H ARPC5L ALDOA WDR54 SDHAF1 HSPE1-MOB4 KLHL28 KIR2DS4 CYFIP2 TUSC2 RPL13P12 DCXR
CCDC107 ZNF581 GUK1 HLA-B SIPA1 MRPL44 INSIG1 ARHGAP25 SOCS1 HERPUD2 RANGRF RP11-298A10.2 ZFP36L2 SH2D1B TCF7 RNPS1 RNF4 SELPLG ITGB7 CYBA YARS1 PPP1R16B NCBP2AS2 TMUB1 GTF2E2
ABHD17A CNNM3 SYNGR3 EFHD2 CCDC59 FKBP11 UBL7 ARID5A NINJ1 RGS14 RPL32P29 CCL3 RNF114 HSH2D PIK3IP1 IL4I1 STAT5A APMAP PBX4 ATP5F1EP2 ZGPAT EMC9 SERTAD1 CACYBP RPA2
SIGLEC7 NFU1 RORA JMJD6 AC241585.1 NCR1 RP11-705C15.2 NFKBIA TNFSF9 PRDM1 RNF10 SPATA2L TRBJ1-5 EIF4A1P4 SESN1 SPSB3 DNAJB1 CRADD NDUFA12 FGD3 GPR18 RPS2P24 SMIM29 RNF166 TRAF6

Transcription factor: ZNF296 (zinc finger protein 296)
